Organism: Homo sapiens
Source: Harmonizome dataset DISEASES Text-mining Gene-Disease Association Evidence Scores
Set type: disease
Association: gene-disease associations from automated text-mining of biomedical literature
Measurement: association by text-mining

Genes (8):
CKMT1A CKMT2 CKMT1B CKB CKM MMP1 MYOD1 KLK3

Gene set: prostate rhabdomyosarcoma
A rhabdomyosarcoma and sarcoma of prostate that is located_in the prostate. (Human Disease Ontology, DOID_3252)
